GO term: copper ion import across plasma membrane
Species: Drosophila melanogaster
Database: Gene Ontology annotations
Description: The directed movement of copper ions from outside of a cell, across the plasma membrane and into the cytosol.
Identifier: GO:0098705
Synonyms: copper cation import into cell; copper ion import into cell
Parent terms: is a plasma membrane copper ion transport; is a inorganic cation import across plasma membrane
Aspect: biological process
Evidence codes: IMP mutant phenotype

Genes annotated directly (1):
- ATP7 (ATP7): involved in, IMP PMID:20038716
